thiol oxidase activity
Canis lupus familiaris, Gene Ontology annotations

Catalysis of the reaction: 2 R'C(R)SH + O2 = R'C(R)S-S(R)CR' + 2 H2O2.

Identifier: GO:0016972
Parent terms: is a disulfide oxidoreductase activity; is a oxidoreductase activity, acting on a sulfur group of donors, oxygen as acceptor
Child terms with annotated genes: flavin-dependent sulfhydryl oxidase activity (3)
Aspect: molecular function
Evidence codes: IEA electronic annotation

Genes annotated directly: enables, IEA (6):
- ERO1A (endoplasmic reticulum oxidoreductase 1 alpha)
- ERO1B (endoplasmic reticulum oxidoreductase 1 beta)
- GFER (growth factor, augmenter of liver regeneration)
- P4HB (prolyl 4-hydroxylase subunit beta)
- QSOX1 (quiescin sulfhydryl oxidase 1)
- QSOX2 (quiescin sulfhydryl oxidase 2)
